Organism: Homo sapiens
Source: Harmonizome dataset Pathway Commons Protein-Protein Interactions
Set type: interacting protein
Association: protein-protein associations from low-throughput or high-throughput protein-protein interaction data
Measurement: association by data aggregation

Genes (10):
CHD3, GC, MDFI, NELFCD, PSME3, QKI, RBPMS, RHOXF2, UBC, UPF2

Gene set: SERF2
small EDRK-rich factor 2.  (NCBI Entrez Gene Database, 10169)
Link: http://www.ncbi.nlm.nih.gov/gene/10169
